# intestine

Organism: Caenorhabditis elegans
Source: WormEnrichr library Anatomy AutoRIF Predicted zscore
Set type: genes predicted for the term from their co-expression with genes already linked to it

Genes (200):
aat-5 abts-3 ace-2 acs-17 acy-3 adah-1 aex-3 atgp-1 atln-2 bam-2 bar-1 bug-1 C14A4.12 C24A8.6 C26D10.6 C34F6.10 camt-1 ccch-1 ceh-18 cest-26 cfi-1 ckr-2 clip-1 cpna-5 daf-5
deb-1 dep-1 dgk-1 DH11.5 dlk-1 dmsr-1 dnbp-1 dop-5 dyc-1 dyn-1 egl-10 egl-15 egl-19 egl-44 egl-8 eps-8 exc-5 exc-7 F07H5.5 F14B8.5 F21D12.3 F26F12.3 F28C1.3 F32B5.6 F32B5.7
F37A8.5 F46G10.2 F54D1.6 fbxl-1 fdgt-1 fln-2 frm-3 frm-7 gbb-1 gei-1 gfrl-1 gid-2 gpa-7 gpb-1 gpcp-1 H10E21.5 hda-4 hif-1 hlb-1 hlh-11 hlh-30 ifo-1 ilcr-1 inx-1 ist-1
jac-1 jph-1 K02A6.3 K03A11.5 K05F1.6 K09F5.6 kcc-2 kin-1 kin-2 kin-29 kin-36 klp-4 kpc-1 lec-3 let-756 lev-10 lgc-39 lim-9 lin-14 lin-18 lin-2 lin-59 mef-2 mgl-2 mlk-1
mpz-1 mrp-1 ncr-1 ncs-2 ncx-2 nep-11 nep-21 nep-26 nhr-1 nhr-120 nhr-14 nhr-3 nhr-45 nhr-88 nhx-4 nkb-1 nlg-1 nlp-14 npr-28 nrx-1 olrn-1 pat-12 pde-1 pde-4 pef-1
pes-4 pitp-1 plc-1 plx-2 pry-1 ptl-1 ptp-1 ptp-3 ras-1 rei-2 rgs-6 rig-3 rpy-1 rskn-2 saeg-1 scd-1 seb-3 sek-1 sem-4 shn-1 sipa-1 slo-1 slo-2 sma-9 soc-2
spv-1 srr-4 sup-37 syd-1 syx-2 T01E8.1 T12A7.2 T13H5.1 T21B6.3 T23F2.2 T28D6.4 tax-6 tmem-184 toe-4 tom-1 tpa-1 tps-1 tub-2 unc-1 unc-10 unc-103 unc-13 unc-14 unc-16 unc-18
unc-2 unc-36 unc-43 unc-44 unc-49 unc-51 unc-53 unc-7 unc-70 unc-73 unc-82 unc-83 unc-9 unk-1 vhp-1 W06H8.6 wdr-62 xbx-5 Y15E3A.4 Y43E12A.2 Y43F8C.3 ZC190.4 zfh-2 zfp-1 zoo-1
